# regulation of multicellular organism growth

Organism: Homo sapiens
Source: Gene Ontology annotations
Aspect: biological process
Evidence codes: IEA electronic annotation; ISS sequence or structural similarity

Any process that modulates the frequency, rate or extent of growth of the body of an organism so that it reaches its usual body size.

Genes annotated directly (4):
- FTO (FTO alpha-ketoglutarate dependent dioxygenase): involved in, IEA
- MFSD2A (MFSD2 lysolipid transporter A, lysophospholipid): acts upstream of or within, ISS
- STAT5A (signal transducer and activator of transcription 5A): involved in, ISS; IEA
- STAT5B (signal transducer and activator of transcription 5B): involved in, ISS; IEA

Genes annotated directly: involved in, ISS (4):
APP, GHR, MBD5, SOD1

Further genes annotated to more specific terms (15):
BBS2, EZR, GDF15, GH1, GHRH, GHRHR, GHRL, GHSR, GNAS, PLS1, PPIB, PTCH1, SH3PXD2B, SMO, VIL1

Identifier: GO:0040014
Synonyms: regulation of body growth; regulation of body size
Parent terms: is a regulation of developmental growth; is a regulation of multicellular organismal process
Regulates: regulates multicellular organism growth
Child terms with annotated genes: negative regulation of multicellular organism growth (4); positive regulation of multicellular organism growth (12)
